# MAF (MAF bZIP transcription factor)

Organism: Homo sapiens
Source: ChEA3 tissue library, prostate
Content: genes co-expressed with the factor in samples of this tissue

Co-expressed genes (300):
PARM1 LSAMP TMPRSS2 GCNT2 SLC45A3 MYOCD CHRNA2 MYLK ABAT TSC22D3 SIDT2 NEFH JPH4 TOM1L2 ACTG2 TAGLN CSRP1 CD38 GARRE1 ACP3 RHOB TMEM220 MYH11 ANGPT1 SPOCK3
ZNF827 TGFB3 CRISPLD2 SLC15A2 CNN1 CYTH1 KLF9 SYT7 CHRDL1 AZGP1 C1orf21 SPARCL1 PPP1R13B ALDH1A2 TMEM121B TIMP3 DUSP1 TPM1 ZNF532 ADGRA2 BCL2L2 TP53INP2 CACNA1H CACNG4 CHRM1
NTNG2 FHDC1 PTGIS COL14A1 P2RX1 NKX3-1 SYNPO2 EEF2K GPM6B EDN3 ADCY5 SETBP1 PRDM8 ANPEP PPP1R12B IL1R1 ZHX2 EPHX2 PGM5 CRY2 RAB27A ITIH5 FBXL7 STAT5B CGNL1
HERPUD1 NIPAL3 EMILIN1 TMEM198B FOS PER1 RASL12 GPRASP1 TMEM79 MTMR10 FOXF1 TNS1 BCAS1 SCN7A KLK3 PARVA ARID5B FBXO32 ROR2 ANKH PDZRN3 EDNRA AC005336.5 INSR ZDHHC14
GAS1 IRAG1 LDB3 TMEM252 ANTXR2 NEO1 PTPN21 KLK2 STON1 CBX7 FAM107A MSMB FOXO1 ATP6V0A1 PALLD MARF1 GSN TACC1 MYO15B IGF1R MRTFB KDM5D CPE GREB1 ITGA1
AOC3 SLC8A1 LCP1 TSC22D1 ABCC1 CPED1 ACTA2 SOCS2 SORBS1 KLHL36 MAML2 GGA2 RBM47 EFCAB12 SASH1 DDX17 SNX1 AXIN2 ERN1 EP300 HLF LPP SVIL TPM2 ZBTB4
SLC7A8 ABCA8 KCND3 VSTM4 PTCH1 TSPAN9 EGR1 MEIS1 PCDH10 SMAD4 FAM135A LARGE1 ADAM33 LRRFIP2 C1S LRIG1 SELENOP TRANK1 CUX2 KIAA1217 CHD3 HIC1 JPH2 SDK2 CBFA2T2
SLC22A23 DACH1 CPAMD8 SYTL4 SLC2A12 ZNF423 GALNT17 RORA RREB1 DAAM2 STAT3 PPFIBP2 LTBP4 PRKCH SLC2A10 GLIPR2 MT1G SNED1 SLC22A17 PCDH18 EZH1 PUDPP1 PGR RBPMS CD93
CDYL2 LMAN1L KATNIP KLF2 FBLN1 KLK4 BTG2 CREBBP GNMT NR4A1 TMEM35A ATXN1 OGN ITPKB MEF2A RNF213 PDZRN4 SMAD9 C1orf116 SLC18A2 CREBRF FGD4 ITGA9 HSPB8 TACC2
ZZEF1 PTN BMPR1A PDE5A MERTK APCDD1 SH3BGRL2 KIAA1671 LPAR6 SRD5A2 IGF1 LRCH2 PIEZO2 SHC2 SORBS2 KDR WNT5B ALOX15B BOC RBL2 NKD1 VIPR1 GTF2IRD2B MTMR3 ARHGAP17
PLIN4 SORD KCNMB1 KIF13B FLCN PNMA8B BCL2 ARHGEF7 SRRM2 ACACB AUTS2 JUN NHSL2 TBX3 TNRC6C ITGA7 ZBTB20 DCN SLC27A1 DACT1 C7 PLPP3 MICAL1 AHNAK LDLRAD4
PMEPA1 GLB1L3 NUDT10 SHROOM2 MPDZ SPDEF TRPM4 PPM1K SNX25 AKAP13 EBF4 FAM13C CDC42EP3 RASD1 ZNF334 CPLX3 TEP1 TXNDC11 JUND MYL9 TMEM47 GRK3 FAM174B ADD1 ZNF516
